Organism: Caenorhabditis elegans
Source: WormBase phenotype annotations

Genes whose perturbation gives this phenotype (28):
- pad-2 (GDP-fucose protein O-fucosyltransferase 2): (RNAi) WBPaper00024260
- let-413 (PDZ domain-containing protein;Protein Scribble homolog let-413): (RNAi) WBPaper00004214
- arx-4 (putative actin-related protein 2/3 complex subunit 2): (RNAi) WBPaper00005843
- mrpl-45 (Large ribosomal subunit protein mL45): (RNAi) WBPaper00031869
- spon-1 (Spondin-1): (allele) WBPaper00032007
- lat-1 (Latrophilin-like protein 1): (allele) WBPaper00035406
- nhr-25 (Nuclear hormone receptor family member nhr-25): (RNAi) WBPaper00024664
- cuti-1 (Protein cuti-1): (RNAi) WBPaper00033062
- Y71F9AL.6 (Protein PBN1): (RNAi) WBPaper00005843
- tbx-8 (T-box transcription factor tbx-8): (RNAi) WBPaper00006477; (RNAi) WBPaper00024194
- dss-1 (putative 26S proteasome complex subunit dss-1): (RNAi) WBPaper00031869
- arx-5 (putative actin-related protein 2/3 complex subunit 3): (RNAi) WBPaper00005843
- glp-1 (glp-1/Notch intracellular domain): (allele) WB:WBVar00144541
- arx-2 (Actin-related protein 2): (RNAi) WBPaper00005843
- ceh-43 (Homeobox domain-containing protein;Homeobox protein ceh-43): (RNAi) WBPaper00004947
- mep-1 (MOG interacting and ectopic P-granules protein 1): (RNAi) WBPaper00005605
- pxf-1 (Rap guanine nucleotide exchange factor;Rap guanine nucleotide exchange factor 2): (RNAi) WBPaper00024891
- rnt-1 (Runt-related transcription factor rnt-1): (RNAi) WBPaper00005040
- tat-1 (Phospholipid-transporting ATPase tat-1): (allele) WBPaper00032283
- C28A5.t2 (tRNA-Arg): (RNAi) WBPaper00004947
- dlg-1 (Disks large homolog 1): (RNAi) WBPaper00004765
- arx-6 (putative actin-related protein 2/3 complex subunit 4): (RNAi) WBPaper00005843
- sand-1 (Vacuolar fusion protein MON1 homolog): (allele) WBPaper00028972
- tbx-9 (T-box transcription factor tbx-9): (RNAi) WBPaper00006477; (RNAi) WBPaper00024194
- mup-4 (Transmembrane matrix receptor MUP-4): (allele) WB:WBVar00088890
- arx-7 (Actin-related protein 2/3 complex subunit 5): (RNAi) WBPaper00005843
- wsp-1 (CRIB domain-containing protein): (RNAi) WBPaper00005843
- sec-23 (Protein transport protein SEC23): (RNAi) WBPaper00006236

Further genes annotated to more specific terms (10):
- apr-1 (Adenomatous polyposis coli protein;Adenomatous polyposis coli protein-related protein 1)
- ceh-18 (Homeobox protein ceh-18;POU domain protein)
- F56A11.6 (uncharacterized protein)
- gex-2 (Cytoplasmic FMR1-interacting protein homolog)
- gex-3 (Membrane-associated protein gex-3)
- nhr-23 (Nuclear hormone receptor family member nhr-23)
- pst-1 (Adenosine 3'-phospho 5'-phosphosulfate transporter 1)
- ten-1 (EGF-like domain-containing protein;Teneurin-1;Tox-GHH domain-containing protein)
- vab-3 (Paired box protein 6 homolog)
- wip-1 (WH2 domain-containing protein)

Phenotype: epithelial morphology variant
Variations in the form, composition or structure of the layer of cells that cover the external surface of an organism and form the inner lining between the tissues and organs of that organism and the external environment compared to control. In C. elegans epithelial cells include epithelium of the alimentary tract, intestinal cells, hypodermis, interfacial cells and somatic gonad cells (Wormatlas).
Identifier: WBPhenotype:0000703
Parent terms: is a epithelial system morphology variant
Child terms with annotated genes: seam cells stacked (1); hypodermis disorganized (11)
